SLC31A1 (Homo sapiens): relations recorded in MSigDB transcription factor motif sets

SLC31A1 has its expression controlled by ATF2; CEBPA; CREB1; E4F1; ELK1; ESRRA; ETS2; FOXD1; JUN; NFE2; SP1 [PMID 22172574, 24132751]; STAT6.